microRNA: hsa-miR-3074-5p
Species: Homo sapiens
Database: DIANA-TarBase v9

Targets supported by HITS-CLIP (29):
- ARL1 (ARF like GTPase 1)
- CCNC (cyclin C)
- EML4 (EMAP like 4)
- NUP155 (nucleoporin 155)
- PCDHGA1 (protocadherin gamma subfamily A, 1)
- PCDHGA10 (protocadherin gamma subfamily A, 10)
- PCDHGA11 (protocadherin gamma subfamily A, 11)
- PCDHGA12 (protocadherin gamma subfamily A, 12)
- PCDHGA2 (protocadherin gamma subfamily A, 2)
- PCDHGA3 (protocadherin gamma subfamily A, 3)
- PCDHGA4 (protocadherin gamma subfamily A, 4)
- PCDHGA5 (protocadherin gamma subfamily A, 5)
- PCDHGA6 (protocadherin gamma subfamily A, 6)
- PCDHGA7 (protocadherin gamma subfamily A, 7)
- PCDHGA8 (protocadherin gamma subfamily A, 8)
- PCDHGA9 (protocadherin gamma subfamily A, 9)
- PCDHGB1 (protocadherin gamma subfamily B, 1)
- PCDHGB2 (protocadherin gamma subfamily B, 2)
- PCDHGB3 (protocadherin gamma subfamily B, 3)
- PCDHGB4 (protocadherin gamma subfamily B, 4)
- PCDHGB5 (protocadherin gamma subfamily B, 5)
- PCDHGB6 (protocadherin gamma subfamily B, 6)
- PCDHGB7 (protocadherin gamma subfamily B, 7)
- PCDHGC3 (protocadherin gamma subfamily C, 3)
- PCDHGC4 (protocadherin gamma subfamily C, 4)
- PCDHGC5 (protocadherin gamma subfamily C, 5)
- PPP1R12C (protein phosphatase 1 regulatory subunit 12C)
- RIMBP2 (RIMS binding protein 2)
- TIMM8A (translocase of inner mitochondrial membrane 8A)

Targets supported by HITS-CLIP, PAR-CLIP (1):
NONO

Targets supported by PAR-CLIP (464):
RPL8, LIMCH1, DPF2, DCAF7, HCLS1, SPINDOC, ATXN7L3, RRP9, POLR2J3, EID1, NRP1, ABI2, NR1D2, SCAF1, EIF3A, JRK, HNRNPH1, ABL1, TIMM50, GMIP, ZNF518A, FRAT2, FARP1, ATP1B1, DBN1,
SELENOW, S100A16, ADORA2B, USP1, UPF1, DDX21, ADAM19, MARS1, TGM2, RNF220, GOLGB1, MNT, KMT2D, LMNA, PHLDB2, ACTG1, AKT1S1, UBR4, NARS1, TCF20, AMOTL1, MOB1A, GRK2, EFR3A, CCN1,
PARP1, PPP2R1A, ARFGEF2, QRICH1, NF1, TLE3, ABCC3, HIRA, RBL1, RABEPK, PDLIM5, BOP1, RNF10, HNRNPK, HMGA2, MRPL13, CHD4, GARS1, BIN1, LYPD1, MRPL4, UFD1, RCE1, MED13L, APP,
DDOST, SLC25A5, IFIT3, OGFR, HSPG2, SLCO4A1, NADK, H6PD, COXFA4, VPS25, MTCH2, LIF, HGS, RAB7A, RBM25, NPEPPS, SMAD2, RPS19BP1, LGALS3BP, ZNFX1, GPATCH8, CCDC6, ITGAL, SLC39A8, SETD1B,
DNAJC9, MT-ND2, ATXN1L, FERMT2, PRRC2C, SULF2, GCN1, RAVER1, NACC1, CERS2, MRPL52, DDX18, AKIRIN1, ATP5F1A, RBM5, DVL1, PPRC1, TM9SF2, DUSP2, CLCF1, AEN, MUC5B, MAPKAPK5, BAP1, RPS7,
SLC25A3, CSF3, TAP2, RPS6, SIRT2, ARHGEF5, SUCO, GART, XPO6, SF3B6, PHF3, TULP4, ATP6AP1, DOLPP1, SMC5, EVI5L, EFNA1, KANSL1, KLHL18, SLC4A11, BLTP2, TMEM259, RTRAF, CCNB1, PTPRK,
AAGAB, MYH9, SLC38A1, CTDSP2, PEG10, ANKRD11, EIF4A1, RPS24, IGSF3, TPM4, SMAD3, TRMT1, ATP5MC1, MT-ND5, SHISA5, UBC, NUCLEOLIN, SENP3, RRP1B, C1QTNF1, LRP6, HSP90AA1, HPS6, SPTAN1, TRPS1,
WDR54, SKI, TUBGCP4, SS18, SIAH1, HDLBP, LGALS1, ARAP1, FARSA, VARS1, BSG, PRELID1, TAPBP, SGTA, DCAF5, BCL9L, RAN, NF2, RAB35, USP37, GTF2F1, TGFBR2, FBXO28, SCARB2, DAXX,
MAZ, ORC5, TCF4, FAM168A, SLC7A5, CALM2, PGM1, MTCL2, CHMP4B, ANKRD52, SMARCC2, GRAMD1B, UBR5, AGPAT1, ATP5F1B, ATF2, GPI, EIF1, BCAR3, MXRA5, PMAIP1, RIC8B, MICALL1, NRSN2, NDC1,
ZBTB38, CANT1, ADNP2, FASTKD5, HCFC1, DRAM2, NAXE, RANGAP1, PNRC1, CHID1, RAB11FIP5, DUS1L, RAD23B, SOX12, OSBP, PPP1CB, MBOAT7, ANPEP, PARP12, ARID2, ZNF460, PSMD2, ADCY3, BCL2L11, KSR1,
XRCC6, ISG15, MAFG, ZCCHC3, EPHB4, NUCKS1, MIDEAS, SMG1, LCP1, NUP93, LUC7L2, ANXA5, SNIP1, IFI44, NTN4, SRRT, GPATCH2L, SFXN1, PABPC1, GPRC5A, NCOR2, ITPR3, HSP90B1, LARP1, ADAR,
IFNGR2, DHX15, PDHB, GATAD2A, SEC24C, RPL35, DESI2, NR2C2AP, RPAP1, IFI30, CTDSPL2, DEF6, CLIP1, PPP1R9B, SLC71A1, ATXN2L, DDR1, KIF3B, HLCS, MGST1, TEAD2, MRPS16, USP36, ERICH1, MRPS26,
ERH, LOC112694756, RPL3, HSP90AB1, PALLD, GIT1, DDX6, SFPQ, HSPA5, ZBTB7A, SLC29A1, TMEM127, CDC50A, ENO1, MSMP, DDX23, COPE, LAMB3, PRKAA1, CAPZA1, PRICKLE1, SRRM2, PPP6R1, NUP62, IQGAP1,
NFIX, MAP4, TMEM64, RIF1, HIF1A, ASH1L, GNAS, TOP1, LMNB2, DBNDD2, ARL6IP1, TCOF1, DOCK7, FLNB, ST6GALNAC6, HIPK2, TANC2, THBS1, CAPNS1, SLC38A2, KLHL21, ACO2, GUSB, NPM3, TMBIM6,
ALG3, HMGXB3, LAMC1, TSLIG3A, POFUT1, NCOA5, HECTD1, KMT2B, MDN1, EPRS1, RPN1, DCTN2, ZMIZ2, ROBO1, NUP210, ADGRE5, RPL26, OR5D16, STRN4, FN1, TBL1X, SF3B4, ETV5, RMND5A, LAMA2,
OXA1L, PLEC, LOC128125816, NMT1, CSF1, SREBF1, SACK1D, EEF1D, RPS19, ASPH, AMOTL2, IRF2BPL, ITGB4, ADIPOR1, NRDC, EWSR1, SMTN, H4C5, ENTREP3, HUWE1, AKAP1, USF2, BAHD1, MAPK14, RBM39,
ZNF212, PRKACA, POLR2J2, PKM, CDKN1B, POLR2B, TOP3A, SIRT1, HNRNPL, USP7, RACK1, EIF5, SARS1, CLSTN1, NR2F1, SMIM29, SERINC3, PRR12, CENPF, POLR1C, PCBD1, MLX, TIMP2, MAN2B1, PCBP1,
BCL9, ATMIN, SPTBN1, SF3B3, PSPC1, CCNT2, S100PBP, C6orf89, CALR, TXLNG, EDARADD, PLXNA1, CDCP1, WBP11, CFL1, GLDN, SQSTM1, TACC1, ZFAND1, C2orf69, SLC25A38, ENSG00000263020, ETV4, IL1B, TALDO1,
POLD2, CD276, ENSG00000270299, MAT2B, TBC1D23, GANAB, PUS7, DYNC1H1, SET, MICA, RREB1, KIF1C, NCOA6, PLPP1
